Organism: Mus musculus
Source: Mouse Genome Informatics, Mammalian Phenotype annotations of single-gene genotypes

Genes whose perturbation gives this phenotype (4):
- Pfkfb2 (6-phosphofructo-2-kinase/fructose-2,6-biphosphatase 2): Pfkfb2<tm1.2Dap>/Pfkfb2<tm1.2Dap> PMID:32884050
- G6pc1 (glucose-6-phosphatase catalytic subunit 1): G6pc1<tm1Jyc>/G6pc1<tm1Jyc> PMID:8640227; G6pc1<tm2.2Jyc>/G6pc1<tm2.2Jyc> PMID:19548314
- Dnajc15 (DnaJ heat shock protein family (Hsp40) member C15): Dnajc15<Gt(RRN226)Byg>/Dnajc15<Gt(RRN226)Byg> PMID:23530063
- Slc37a4 (solute carrier family 37 (glucose-6-phosphate transporter), member 4): Slc37a4<tm1Jyc>/Slc37a4<tm1Jyc> PMID:12925567

Phenotype: increased kidney glycogen level
greater than the normal concentration of a readily converted carbohydrate reserve in kidney
Identifier: MP:0031003
Synonyms: increased renal glycogen level
Parent terms: is a increased glycogen level; is a abnormal kidney glycogen level
